Organism: Mus musculus
Source: Alliance of Genome Resources disease annotations
Evidence codes: IEA electronic annotation

Associated genes (1):
- Mims1 (mitochondrial inner membrane scaffold 1): implicated via orthology, IEA based on MIMS1 (Hsa)

Disease: spondyloepimetaphyseal dysplasia with tracheal stenosis and ectodermal dysplasia
A spondyloepimetaphyseal dysplasia characterized by short stature, a general delay in bone maturation and epiphyseal ossification, and features suggestive of ectodermal dysplasia, including conical teeth and/or early tooth decay and sparse hair, that has material basis in homozygous or compound heterozygous mutation in the MIMS1 gene on chromosome 18p11.
Identifier: DOID:0070824
Synonyms: SEMDTSED
Parent terms: is a autosomal recessive disease; is a spondyloepimetaphyseal dysplasia; is a ectodermal dysplasia; is a tracheal stenosis
